Organism: Canis lupus familiaris
Source: Gene Ontology annotations
Aspect: molecular function
Evidence codes: IBA biological aspect of ancestor; IEA electronic annotation

Genes annotated directly (1):
- GMFB (glia maturation factor beta): enables, IEA; IBA

Genes annotated directly: enables, IEA (5):
- JMY (junction mediating and regulatory protein, p53 cofactor)
- AVIL (advillin)
- SNX9 (sorting nexin 9)
- DNAI3 (dynein axonemal intermediate chain 3)
- GMFG (glia maturation factor gamma)

Genes annotated directly: enables, IBA; IEA (5):
NCKIPSD, WASF1, WASF2, WASF3, WHAMM

GO term: Arp2/3 complex binding
Binding to an Arp2/3 complex, a protein complex that contains two actin-related proteins, Arp2 and Arp3, and five novel proteins (ARPC1-5).
Identifier: GO:0071933
Parent terms: is a protein-containing complex binding
